GO term: phosphoribosylaminoimidazole carboxylase activity
Species: Bos taurus
Database: Gene Ontology annotations
Description: Catalysis of the reaction: 5-amino-1-(5-phospho-D-ribosyl)imidazole-4-carboxylate + 2 H+ = 5-amino-1-(5-phospho-D-ribosyl)imidazole + CO2.
Identifier: GO:0004638
Parent terms: is a carboxy-lyase activity
Aspect: molecular function
Evidence codes: IEA electronic annotation

Genes annotated directly (1):
- PAICS (phosphoribosylaminoimidazole carboxylase and phosphoribosylaminoimidazolesuccinocarboxamide synthase): enables, IEA
